Organism: Homo sapiens
Source: ChEA3 tissue library, liver
Content: genes co-expressed with the factor in samples of this tissue

Co-expressed genes (300):
HYOU1, RNF103, PHF8, DAB1, RGPD6, RFPL3S, DMD, OS9, MLEC, ZNF761, MRPS6, OCLN, PTP4A1, GRIP2, SEC63, FMO2, AFDN, TRPV5, CNTN4, CPHL1P, NAV2, CCNYL1, BMS1P1, ASRGL1, LRP2BP,
TAB3, ZNF44, ZNF154, THSD7A, HCAR3, CERS2, SEMA6A, CYP4F25P, NSUN6, UBXN4, ANKRD6, AGAP12P, FLVCR2, SLC9A7, PPFIA1, SMG1P7, DTX4, RAB17, RP11-419C5.2, CLCN6, RAP2C, FGB, AGAP4, PDXDC1, BCLAF3,
PLGLB2, INCA1, MIER3, DNAJC3, EIF2AK3, STEAP4, SYTL5, NBPF11, MAGI1, SYVN1, ERP44, KHDRBS2, DNAJB11, PDPK1, PLGLB1, HSP90B1, DCUN1D2, IBTK, CRELD2, TMEM50B, OR2A20P, C5, PDIA4, INHCAP, TARDBP,
AC010646.3, FAM236A, JADE3, PDXDC2P, TBC1D26, BACH2, AC144568.4, NUS1, CCDC146, RP11-166B2.1, RP13-33H18.1, LRRC7, KRAS, AC009963.3, ANO5, NBPF9, R3HDM2, AC092651.1, GABARAPL1, TMEM62, NBPF15, CACNB2, CDH1, KRTAP5-2, SEL1L,
PTPN3, SRSF11, PLEKHH1, EBF4, CR848007.2, MST1, VIPR2, DESI1, WEE2, MDM2, CTD-2104P17.1, HSPA5, HERPUD1, C2orf92, PHKA2, ACR, SHTN1, SAXO5, RP4-631H13.6, TBC1D3B, OR2A9P, RP11-114H24.2, RP11-574K11.31, TMEM200C, ZG16,
ZNF415, SORBS1, NUDT9, AC240274.1, RP11-49K24.5, ZNF558, VN1R51P, FOXA1, RAI2, ZFP92, MTTP, CRELD1, RCN1, NBPF12, PDIA5, NUCB1, PYY2, ZNF518A, FGF10, ZNF160, LGI4, PDIA3, TUBAP4, RAB15, RP11-611O2.3,
FLRT3, PRSS44P, MYSM1, AC073135.8, CICP6, CXCL17, ADAM20P1, CASK, MANF, ZNF550, FABP7, ATP2A2, PFN1P2, TRPC5OS, FGA, OR7E47P, FAM153A, HCAR2, CCL27, NBPF1, FAM184A, TAS2R12P, KCTD21, COX7BP2, TSPYL2,
TEX14BP, RP11-488L18.4, TLCD4-RWDD3, CTAGE8, PTPRK, FAM238A, TMED5, SPINK1, OVOL1, EPB41L5, NBPF26, RP11-353N4.5, RP11-848G14.2, PCSK6, RP4-809F18.1, PDIA6, SEC22B, ZSCAN12P1, SEC16B, NT5C1B, TMEM260, TM4SF18, RP11-844P9.2, SLC1A3, ATE1OSP,
LCN9, CALR4P, HSD17B3, RGPD2, PZP2P, PDPR, AC025263.3, RP11-295P9.13, ATOSA, CTXND1, RP11-128B16.5, HOOK3, LDHAL6B, TAT, RP11-756A22.7, AC073464.7, LRTM3, RBM47, FYB2, SLC25A29, AGAP9, CEACAM19, PRSS51, RP11-434D12.1, ENPP7P4,
GS1-259H13.13, RP11-495P10.10, UHRF2P1, PLEKHA1, SPAAR, FAM91A1, RNASE4, TMED7-TICAM2, OVOL2, AHCYP2, ST13P5, FER1L5, AGAP5, A2M, SPINT1, RFPL2, CCDC150P1, RP11-403F21.4, RPL13P6, BMS1P2, TTLL2, AGAP13P, XXBAC-BPG111L9.8, HHATL, AK4,
MYO5C, CTD-2331H12.5, CLEC18C, HNRNPA1P7, ZP3RP, RP11-369J21.13, CYP2G1P, DUSP13B, TBC1D3K, FAM90A26, PAPOLA, CA5B, CTD-2666L21.1, SIAH1, PRSS46P, PMM2, ST13P6, RAB43, GLUD1P2, AGAP14P, CEP164P1, TSSK1B, RBM5, CLCP1, GOLGA8M,
FAM238B, PCBP2, RP5-1173I20.1, CCPG1, OOSP1, LNX1, MICE, RP11-504P24.3, ZNF137P, FBP2, YTHDF3, VSTM2A, PGBD4P3, PFN1P8, FAM91A3P, RNF185, RP11-697N18.3, SMAD1, ZNF165, AC000095.12, MRPL35P3, RP1-283E3.4, DPPA2P4, RP11-69H7.2, CCDC179

Transcription factor: TCF7L2 (transcription factor 7 like 2)
